GO term: endoplasmic reticulum
Organism: Homo sapiens
Source: Gene Ontology annotations (part 2 of 2)
Aspect: cellular component
Further genes annotated only to more specific terms: 933
Evidence codes: EXP inferred from experiment; HDA high-throughput direct assay; IBA biological aspect of ancestor; IC inferred by curator; IDA direct assay; IEA electronic annotation; IGI genetic interaction; IMP mutant phenotype; IPI physical interaction; ISS sequence or structural similarity; NAS non-traceable author statement; TAS traceable author statement
The irregular network of unit membranes, visible only by electron microscopy, that occurs in the cytoplasm of many eukaryotic cells. The membranes form a complex meshwork of tubular channels, which are often expanded into slitlike cavities called cisternae. The ER takes two forms, rough (or granular), with ribosomes adhering to the outer surface, and smooth (with no ribosomes attached).
Identifier: GO:0005783
Synonyms: ER
Parent terms: is a intracellular membrane-bounded organelle; part of cytoplasm; part of endomembrane system
Child terms with annotated genes: endoplasmic reticulum lumen (339); smooth endoplasmic reticulum (29); rough endoplasmic reticulum (63); sarcoplasmic reticulum (77); endoplasmic reticulum quality control compartment (25); endoplasmic reticulum exit site (33); perinuclear endoplasmic reticulum (24); endoplasmic reticulum subcompartment (1299); endoplasmic reticulum protein-containing complex (135)

Genes annotated directly, continued:
- NENF: is active in, IBA | located in, IDA PMID:31536960; IEA
- NSG1: located in, IDA PMID:20599942
- NCSTN: located in, IDA PMID:15274632; IEA
- SEC23B: located in, IDA; IDA PMID:26522472
- ATP10D: located in, IDA PMID:21914794
- ANP32A: located in, IDA PMID:11555662; IDA PMID:12524539; NAS PMID:16818237; IEA
- NT5C3A (5'-nucleotidase, cytosolic IIIA): located in, IDA; IDA PMID:8557639; IEA
- P3H2: is active in, IBA | located in, IDA PMID:15063763; IEA
- TMED7 (transmembrane p24 trafficking protein 7): is active in, IBA | located in, IDA PMID:12237308
- RHBDD1: is active in, IBA | located in, IDA; IDA PMID:22795130; IEA
- STS: located in, TAS PMID:2668275
- ATL1: located in, IDA PMID:19665976
- RTN1: located in, IDA; IDA PMID:12873973; IEA
- PLP2: located in, TAS PMID:9124532
- MAN1A1: is active in, IBA | located in, TAS PMID:8223597
- ALG12: located in, NAS PMID:12217961
- DOP1A: located in, NAS PMID:31324769
- TPD52: located in, IDA PMID:10942595
- RNF115 (ring finger protein 115): is active in, IDA PMID:35343654; IBA | located in, IEA
- PDIA6: is active in, IBA | located in, IDA; TAS PMID:16130169
- PNKD: located in, EXP PMID:19124534; IEA
- PTPN2: located in, IDA PMID:10940933; IDA PMID:7593185; IEA
- RICTOR: is active in, IDA PMID:21867682
- PRKCE: located in, IDA PMID:18556656
- PCSK9: located in, IDA PMID:17461796; IEA
- TMTC3 (transmembrane O-mannosyltransferase targeting cadherins 3): is active in, IBA | located in, IDA PMID:21603654; IEA
- PPP1R15A: is active in, IDA PMID:26742780; IBA | located in, IDA PMID:12556489; IDA PMID:21518769
- SEC13: located in, NAS PMID:36594468
- CLDN14: located in, HDA PMID:16780588
- EEF1B2: colocalizes with, IDA (part of foreskin fibroblast) PMID:8743958
- GIMAP7: located in, EXP PMID:15474311; IEA
- ITPR1: located in, IDA PMID:28598420; NAS PMID:8648241; IEA; ISS
- AGPAT3: is active in, IBA | located in, HDA PMID:16780588; IEA
- ACSL5: is active in, IBA | located in, EXP PMID:17681178; IDA PMID:17681178; IDA PMID:24269233; IDA PMID:33191500; 1 more
- HS1BP3: located in, IDA PMID:21699750
- REEP4: located in, IDA; IDA PMID:23911198
- ZDHHC6: is active in, IBA | located in, IDA PMID:16647879; IDA PMID:21926431; IDA PMID:25368151; IDA PMID:28826475
- EDEM2 (ER degradation enhancing alpha-mannosidase like protein 2): is active in, IBA | located in, IDA PMID:15537790; IDA PMID:24200403
- CLGN: located in, IDA; TAS PMID:9177349; IEA
- CSH2: located in, IDA PMID:6930851
- SDF2: located in, IDA PMID:28597544; IEA
- SEC31A: located in, IDA PMID:17196169; NAS PMID:36594468; IEA
- UFSP2 (UFM1 specific peptidase 2): is active in, IDA PMID:35926457; IBA | located in, IEA
- VCAM1: located in, IDA PMID:23474851
- TOR3A: located in, IDA PMID:11863361
- PSEN2: located in, IDA PMID:15274632
- CNR2: part of, IDA PMID:28364261
- KIF1C: located in, TAS PMID:9685376
- AUP1: located in, IDA PMID:21857022
- UGT1A1 (UDP glucuronosyltransferase family 1 member A1): is active in, IBA | located in, IDA PMID:17179145; NAS PMID:20610558
- ERN1: is active in, IBA | located in, IDA PMID:23529610
- P4HA1: located in, IDA; TAS PMID:2543975; IEA
- ELAVL1: part of, IEA
- UGT1A10: is active in, IBA | located in, IDA PMID:17179145; IDA PMID:18556656; NAS PMID:20610558; IEA
- CYP17A1: is active in, IEA | located in, NAS PMID:9326943
- HACD4: located in, IDA PMID:18554506
- KCNJ18: located in, IDA PMID:21209095; IEA
- MS4A4A: located in, IDA (part of macrophage) PMID:31413141
- NOX5: located in, EXP PMID:17275676; IDA PMID:17275676; EXP PMID:17587483; IDA PMID:17587483; 1 more
- RAB32: located in, IDA PMID:25767741
- RAB1A: is active in, IDA PMID:17684057; IBA | located in, IDA; EXP PMID:22939626; IEA
- RTN3: located in, IDA; IDA PMID:15286784
- USP25: located in, IDA PMID:22590560
- MRAP2: is active in, IBA | located in, IDA PMID:19329486
- TAS2R16: located in, IDA PMID:16720576
- REEP2: located in, IMP PMID:24388663
- STIM2: is active in, IBA | located in, IDA PMID:18160041
- MYO5A: colocalizes with, IDA PMID:24006491
- HAX1: located in, EXP PMID:18971376; TAS PMID:9058808; ISS; IEA
- CYBC1: is active in, IEA | located in, IDA PMID:28351984
- P3H1: is active in, IBA | located in, EXP PMID:19088120; IDA PMID:19846465; IDA PMID:20089953; IEA
- KCNRG: is active in, IBA | located in, IDA PMID:19968958; IEA
- HERPUD1: located in, IDA PMID:15102845; IDA (part of substantia nigra; part of neuron) PMID:19788048; IDA PMID:22045699; IEA
- ELOVL4: located in, IDA PMID:20937905; IEA
- SEC24A: located in, NAS PMID:36594468
- CERS2 (ceramide synthase 2): is active in, IBA | located in, IDA; IDA PMID:18165233
- BACE1: located in, EXP PMID:11466313; EXP PMID:17425515; IEA
- IFIT2: located in, IDA PMID:21190939; IEA
- SLC26A11: located in, IDA PMID:12626430
- RNF183: located in, IDA PMID:26567849; IEA
- EDEM1: located in, IDA; IMP PMID:21062743; IDA PMID:24200403; IEA
- MAN1B1 (mannosidase alpha class 1B member 1): is active in, IBA | located in, TAS PMID:10409699; IDA PMID:18003979; TAS PMID:22160784
- AOC3: is active in, IBA | part of, IDA PMID:23474851
- DERL1: located in, IDA; IDA PMID:15215855; IDA PMID:16186510; IMP PMID:16449189; 1 more
- PPT1: located in, EXP PMID:26731412; IEA
- ANKRD13C: colocalizes with, IDA PMID:20959461; IBA | located in, IDA
- GPX7: located in, IDA PMID:21215271; IEA
- RAB3GAP1: located in, EXP PMID:24891604; IEA
- TOR1AIP2: is active in, IBA | located in, IDA; IDA PMID:24275647; IEA
- UNC93B1: located in, IDA PMID:18082565; IDA PMID:21642595; IEA
- UBIAD1: is active in, IBA | located in, IDA PMID:20953171
- DUOX2: located in, IDA PMID:19339556
- CALU: is active in, IBA | located in, IDA; TAS PMID:9218460; IEA
- CRTAP: is active in, IBA | located in, IDA PMID:19846465; IDA PMID:20089953; IEA
- ABCA7: located in, EXP PMID:14592415; IEA
- POFUT2: located in, EXP PMID:15233996; IEA
- YIF1B (Yip1 interacting factor homolog B, membrane trafficking protein): located in, IDA PMID:26077767; IEA
- HSP90B1: is active in, IBA | located in, IDA; TAS PMID:16130169; IDA PMID:17344063; IDA PMID:30188326; 1 more
- PRXL2B: located in, IEA; ISS (part of motor neuron; part of ventral root of spinal cord; part of glial cell; part of spinal cord; part of dorsal horn of spinal cord) PMID:18006499
- INSIG1: is active in, IBA | located in, IDA PMID:12202038; IDA PMID:32322062
- RNF19B: located in, IDA PMID:27485036
- TMED10: is active in, IBA | located in, IDA PMID:12237308
- DDRGK1: located in, IDA; IDA PMID:20018847; IEA
- DNAJB14: located in, IDA; IDA PMID:27916661
- ATP10A: located in, IDA PMID:21914794
- LEMD2: colocalizes with, IDA (existence overlaps mitotic metaphase) PMID:28242692
- ASB11 (ankyrin repeat and SOCS box containing 11): located in, IDA PMID:24337577; IEA
- TICAM2: located in, IDA PMID:19412184; IEA
- CREB3: located in, IMP PMID:10623756; IDA PMID:16236796
- ZDHHC12: is active in, IBA | located in, IDA PMID:16647879
- SREBF1: located in, IDA PMID:12202038
- GPAT3: is active in, IBA | located in, IDA PMID:17170135; IDA PMID:19318427; IEA
- RTN2: located in, IDA PMID:22232211; IEA
- DNASE1L3: located in, IDA PMID:23229555; IEA
- TXNDC5: is active in, IBA | located in, TAS PMID:16130169; IEA
- LPCAT2: is active in, IBA | located in, IDA; IDA PMID:21498505; ISS; IEA
- EXT2: located in, IDA PMID:10679296; ISS; IEA
- PEX3: located in, IDA PMID:19479899; IDA PMID:21768384
- GDPD1: located in, IMP PMID:27637550; IEA
- APOE: located in, IDA PMID:25122793
- STUB1: located in, IDA PMID:12150907
- CES2: located in, IDA; TAS PMID:9144407
- USE1: is active in, IBA | located in, IDA PMID:15029241
- P3H4: is active in, IBA | located in, IDA; IDA PMID:23959653; IEA
- PTP4A1 (protein tyrosine phosphatase 4A1): located in, EXP PMID:12235145; IEA
- SULF2: located in, IDA PMID:18687675; IEA; ISS
- ATP10B: located in, IDA PMID:21914794
- DHCR7: located in, IDA; IDA PMID:9878250
- ARSG (arylsulfatase G): located in, IDA PMID:12461688
- KCNG3: located in, IDA PMID:12060745
- TP53: located in, EXP PMID:17170702; IEA
- CLEC2D: located in, IDA PMID:20843815; IEA
- PRDX4: is active in, IBA | located in, IDA; EXP PMID:18052930; IEA
- PLIN2: located in, TAS PMID:9003395
- POFUT1: is active in, IBA | located in, IDA PMID:15653671; ISS; IEA
- NBAS: located in, IDA PMID:19369418; IEA
- INPP5K: is active in, IBA | located in, IDA PMID:12536145; IDA PMID:18774950; IDA PMID:26940976; IDA PMID:28190456; 1 more
- ZDHHC4: is active in, IBA | located in, IDA PMID:21926431
- TMEM151A: is active in, IBA | located in, IMP PMID:34518509
- ABCB6: located in, IDA PMID:22226084
- DEGS1: located in, TAS PMID:9188692
- SLC22A13: located in, IDA PMID:19282870
- CLN8: is active in, IBA | located in, IDA PMID:10861296; IDA PMID:19941651; IEA
- DUS2: located in, EXP PMID:15994936; IEA
- CYP46A1: located in, TAS PMID:10377398; IEA
- TMEM35A: is active in, IBA | located in, IDA PMID:26875622; IEA
- STT3A (STT3 oligosaccharyltransferase complex catalytic subunit A): located in, EXP PMID:12887896; IEA
- CDS2: located in, IDA PMID:25375833; IDA PMID:26946540; IDA PMID:31548309; IEA
- AQP11: located in, IDA PMID:24918044; IDA PMID:31546170; ISS; IEA
- TMEM97: is active in, IDA PMID:34233061; IBA | located in, IDA
- ANGEL1: located in, IDA PMID:23814182; IEA
- ZDHHC22: is active in, IBA | located in, IDA PMID:16647879
- SELENOS (selenoprotein S): located in, IDA; TAS PMID:16186510
- MAPKAP1: is active in, IDA PMID:21867682
- TRIM32: located in, EXP PMID:22745133; IEA
- TMTC4: is active in, IBA | located in, IDA PMID:30188326; IEA
- RNF185: is active in, IBA | located in, IDA PMID:24019521; IDA PMID:27485036; IEA
- APP: located in, IDA PMID:14527950; IEA
- CTSA: located in, TAS PMID:1387645
- CASQ1: is active in, IBA | located in, IDA PMID:27185316; EXP PMID:28895244; NAS PMID:7945294; IEA
- GPAT4: is active in, IBA | located in, IDA PMID:18238778; ISS; IEA
- TMEM8B: located in, EXP PMID:17641538; IEA
- SPAST: colocalizes with, IDA PMID:19000169 | located in, EXP PMID:16602018; IEA
- NRXN1 (neurexin 1): located in, ISS (part of hippocampal pyramidal neuron; part of neuronal cell body)
- VWF: located in, IDA PMID:6754744
- SEC63: located in, IDA; TAS PMID:10799540
- OPRM1: located in, TAS PMID:9242668
- SEMA3B: located in, TAS PMID:8633026; IEA
- SLC30A9: is active in, IBA | located in, IDA PMID:28334855; IEA
- GANAB: located in, IDA; EXP PMID:33097077; IEA
- OSBPL8: located in, IDA PMID:26206935
- SUMF1: is active in, IBA | located in, IDA PMID:18266766; IDA PMID:21224894; IEA
- SGPL1: is active in, IBA | located in, IDA; IDA PMID:14570870; IEA
- RTN4: located in, IDA; NAS PMID:11126360; HDA PMID:16791210; IEA
- POMGNT2: is active in, IBA | located in, IDA PMID:23929950; IDA PMID:27066570
- PANX1: located in, IDA PMID:16908669
- SCN5A: located in, IDA PMID:22529811
- PRKCD: located in, IDA; IDA PMID:15774464; IDA PMID:18556656
- NCK2 (NCK adaptor protein 2): located in, IDA PMID:16835242; IEA
- LTC4S: is active in, IBA | located in, IDA; IDA PMID:19233132
- SLC27A5: located in, IDA PMID:10479480
- SMIM14: is active in, IBA | located in, IDA PMID:24499674
- ZDHHC13: located in, IDA PMID:16647879
- CDS1: located in, IDA PMID:25375833; IDA PMID:26946540; IDA PMID:31548309; ISS; 1 more
- TBL2: is active in, IBA | located in, IDA PMID:25393282
- S100A7: located in, IDA PMID:12839573
- ANO9: located in, IDA PMID:36520003; IEA
- PROM1: located in, IDA PMID:24556617; IEA
- OSTC (oligosaccharyltransferase complex non-catalytic subunit): located in, EXP PMID:21768116; IEA
- RRAS2: located in, NAS PMID:10777492
- TOR1A (torsin family 1 member A): located in, IEA | part of, IDA PMID:12671990
- TMEM120A: located in, IDA PMID:35013224; IEA
- HMGCR: located in, IDA PMID:17180682
- PIEZO1: located in, IDA PMID:20016066
- HACD3: located in, IDA; IDA PMID:18554506
- ACSL3: is active in, IBA | located in, IDA (part of liver) PMID:14741744; IDA PMID:20605918
- SERPINA1: located in, IDA PMID:20477988; IDA PMID:23826168; IEA
- MYDGF (myeloid derived growth factor): located in, IDA PMID:29954947; IEA
- TMED9: is active in, IBA | located in, IDA PMID:12237308
- TEX264: located in, IDA; IDA PMID:31006538; IEA
- LRRK2: located in, IDA PMID:19640926; ISS; IEA
- ELOVL5: located in, IDA; IDA PMID:20937905; IEA
- RIPK2: located in, EXP PMID:28656966; IEA

Genes annotated directly: located in, IDA (135):
- AKR1C1 (aldo-keto reductase family 1 member C1)
- ALDH3A1 (aldehyde dehydrogenase 3 family member A1)
- APOC1 (apolipoprotein C1)
- ATG2B (autophagy related 2B)
- ATL2 (atlastin GTPase 2)
- ATL3 (atlastin GTPase 3)
- CAST (calpastatin)
- CCDC3 (coiled-coil domain containing 3)
- CD1D (CD1d molecule)
- CD320 (CD320 molecule)
- CISD2 (CDGSH iron sulfur domain 2)
- CLCC1 (chloride channel CLIC like 1)
- CLEC14A (C-type lectin domain containing 14A)
- CLPTM1L (CLPTM1 like)
- COL11A1 (collagen type XI alpha 1 chain)
- COL15A1 (collagen type XV alpha 1 chain)
- COL1A2 (collagen type I alpha 2 chain)
- COMT (catechol-O-methyltransferase)
- CPED1 (cadherin like and PC-esterase domain containing 1)
- CTSZ (cathepsin Z)
- CYB5R3 (cytochrome b5 reductase 3)
- CYP2S1 (cytochrome P450 family 2 subfamily S member 1)
- DDOST (dolichyl-diphosphooligosaccharide--protein glycosyltransferase non-catalytic subunit)
- EHD4 (EH domain containing 4)
- EMC8 (ER membrane protein complex subunit 8)
- EMD (emerin)
- ESYT1 (extended synaptotagmin 1)
- FAU (FAU ubiquitin like and ribosomal protein S30 fusion)
- FGA (fibrinogen alpha chain)
- FGB (fibrinogen beta chain)
- FMO5 (flavin containing dimethylaniline monoxygenase 5)
- GGH (gamma-glutamyl hydrolase)
- GPAA1 (glycosylphosphatidylinositol anchor attachment 1)
- GPC2 (glypican 2)
- GRAMD1B (GRAM domain containing 1B)
- HDLBP (high density lipoprotein binding protein)
- HRC (histidine rich calcium binding protein)
- HSD3B1 (hydroxy-delta-5-steroid dehydrogenase, 3 beta- and steroid delta-isomerase 1)
- IER3IP1 (immediate early response 3 interacting protein 1)
- KTN1 (kinectin 1)
- LCN2 (lipocalin 2)
- LNPK (lunapark, ER junction formation factor)
- LRRC59 (leucine rich repeat containing 59)
- MAMDC2 (MAM domain containing 2)
- MANF (mesencephalic astrocyte derived neurotrophic factor)
- MARCHF6 (membrane associated ring-CH-type finger 6)
- MIA2 (MIA SH3 domain ER export factor 2)
- MPDU1 (mannose-P-dolichol utilization defect 1)
- MXRA7 (matrix remodeling associated 7)
- MYLK2 (myosin light chain kinase 2)
- NAT8 (N-acetyltransferase 8 (putative))
- NOMO1 (NODAL modulator 1)
- OGN (osteoglycin)
- ORMDL1 (ORMDL sphingolipid biosynthesis regulator 1)
- OS9
- PEDS1 (plasmanylethanolamine desaturase 1)
- PGS1 (phosphatidylglycerophosphate synthase 1)
- PIGV (phosphatidylinositol glycan anchor biosynthesis class V)
- PLA2G2A (phospholipase A2 group IIA)
- PLD3 (phospholipase D family member 3)
- PMEL (premelanosome protein)
- POGLUT1 (protein O-glucosyltransferase 1)
- PTGES (prostaglandin E synthase)
- PTN (pleiotrophin)
- RAPGEF3 (Rap guanine nucleotide exchange factor 3)
- RASGRF2 (Ras protein specific guanine nucleotide releasing factor 2)
- RDH14 (retinol dehydrogenase 14)
- REEP5 (receptor accessory protein 5)
- RGMA (repulsive guidance molecule BMP co-receptor a)
- RPL10 (ribosomal protein L10)
- RPL10A (ribosomal protein L10a)
- RPL13 (ribosomal protein L13)
- RPL14 (ribosomal protein L14)
- RPL17 (ribosomal protein L17)
- RPL18 (ribosomal protein L18)
- RPL24 (ribosomal protein L24)
- RPL27A (ribosomal protein L27a)
- RPL28 (ribosomal protein L28)
- RPL29 (ribosomal protein L29)
- RPL36A (ribosomal protein L36a)
- RPL38 (ribosomal protein L38)
- RPL41 (ribosomal protein L41)
- RPL5 (ribosomal protein L5)
- RPL8 (ribosomal protein L8)
- RPL9 (ribosomal protein L9)
- RPLP1 (ribosomal protein lateral stalk subunit P1)
- RPS14 (ribosomal protein S14)
- RPS16 (ribosomal protein S16)
- RPS20 (ribosomal protein S20)
- RPS24 (ribosomal protein S24)
- RPS25 (ribosomal protein S25)
- RPS26 (ribosomal protein S26)
- RPS27A (ribosomal protein S27a)
- RPS27L (ribosomal protein S27 like)
- RPS29 (ribosomal protein S29)
- RPS3 (ribosomal protein S3)
- RPS3A (ribosomal protein S3A)
- RPS5 (ribosomal protein S5)
- RPS6 (ribosomal protein S6)
- RPS8 (ribosomal protein S8)
- RTN4R (reticulon 4 receptor)
- SAMD8 (sterile alpha motif domain containing 8)
- SARAF (store-operated calcium entry associated regulatory factor)
- SCARA3 (scavenger receptor class A member 3)
- SCD (stearoyl-CoA desaturase)
- SEC16A
- SEC23A (SEC23 homolog A, COPII component)
- SEC61A1 (SEC61 translocon subunit alpha 1)
- SEMA4F (ssemaphorin 4F)
- SLC35B1 (solute carrier family 35 member B1)
- SLC36A1 (solute carrier family 36 member 1)
- SMPD3 (sphingomyelin phosphodiesterase 3)
- SPCS3 (signal peptidase complex subunit 3)
- SV2A (synaptic vesicle glycoprotein 2A)
- TAFA1 (TAFA chemokine like family member 1)
- TAP1 (transporter 1, ATP binding cassette subfamily B member)
- TAP2 (transporter 2, ATP binding cassette subfamily B member)
- TBXAS1 (thromboxane A synthase 1)
- THY1 (Thy-1 cell surface antigen)
- TMCO1 (transmembrane and coiled-coil domains 1)
- TMEM117 (transmembrane protein 117)
- TMEM50A (transmembrane protein 50A)
- TMEM50B (transmembrane protein 50B)
- TMX1 (thioredoxin related transmembrane protein 1)
- TPST2 (tyrosylprotein sulfotransferase 2)
- TPTE2 (transmembrane phosphoinositide 3-phosphatase and tensin homolog 2)
- TRAPPC2 (trafficking protein particle complex subunit 2)
- TRAPPC2B (trafficking protein particle complex subunit 2B)
- UBXN8 (UBX domain protein 8)
- VKORC1 (vitamin K epoxide reductase complex subunit 1)
- VKORC1L1 (vitamin K epoxide reductase complex subunit 1L1)
- VTN (vitronectin)
- YIPF4 (Yip1 domain family member 4)
- YIPF5 (Yip1 domain family member 5)
- YIPF6 (Yip1 domain family member 6)

Genes annotated directly: is active in, IBA (76):
ERGIC2, ZDHHC18, EI24, RNF148, TEX2, PIGQ, HSPBP1, ALG1L2, ZDHHC23, TLCD3A, GIMAP2, TMED5, ZFAND2A, SDF4, ACBD6, ERG28, SMPD2, NDFIP1, RNF149, AGPAT5, COPG2, TLCD4, TMED4, UGGT2, MGAT4B,
CDC50B, USO1, ZDHHC3, MGAT4A, PLOD1, UGT1A5, ALG3, RESP18, ERGIC1, PDIA5, PIGW, RAB1C, ALG1, UBXN10, RNF133, SSR3, ZDHHC11B, CWH43, ZDHHC20, PGAP1, RAB19, ZDHHC7, SACM1L, PNPLA6, PIGP,
TMX3, ALG10B, ATP2C2, ERGIC3, ATP2C1, LPGAT1, DHDDS, ALG10, ZDHHC21, TMED6, MAN1C1, COPG1, PPP1R15B, FAF1, SQLE, ZDHHC24, MAN1A2, DPM2, RAB43, MGST3, PIGL, CASQ2, ERP27, FKBP11, POMT2,
ZDHHC15

Genes annotated directly: located in, IEA (139):
A1CF, AIMP1, ALDH3A2, APOB, AQP5, ARCN1, ATP13A4, ATP2A1, ATP2B2, BACE2, BAK1, BCAP29, BCHE, BCL2L1, C3orf52, CALR3, CATSPER3, CAVIN1, CBLN3, CCDC88B, CD74, CLEC18B, CNPY3, COL26A1, COL6A1,
CRAT, CREG2, CUBN, CYB5A, CYP2E1, DDX41, DRD1, DTNBP1, EMC1, EMC6, EMID1, EPM2AIP1, ERLEC1, FAIM2, FCRLB, FGD5, FIBIN, FKBP14, FKBP9P1, GAS6, GBA2, GRIK5, GRIN2A, GRINA, HSD11B2,
HSD17B7, HSPA13, ITGA5, ITPR2, JPH1, JPH3, KCTD17, KEAP1, LCTL, LRP2, LRP6, LRRC8C, MAP3K5, MCFD2, MOGAT1, NFE2L1, NHLRC1, NOTCH1, NUCB2, OAS1, OST4, P2RY13, P4HA3, PAPOLB, PCDHA1,
PCDHA2, PCSK6, PHEX, PHTF1, PIK3C2B, PLCD4, PLD4, PROS1, RAB3GAP2, RER1, RETREG2, RETREG3, RNF122, RRS1, SCAPER, SEC16B, SEC23IP, SELENOM, SGPP1, SLC27A2, SLC35D1, SLC39A6, SMO, STAU2, STING1,
SYNCRIP, TGM2, TM2D3, TMEM119, TMEM132A, TMEM235, TMTC1, TOR2A, TPBG, TRAPPC1, TRAPPC2L, TRAPPC3, TRAPPC3L, TRAPPC5, TRAPPC6A, TRAPPC6B, TRAPPC9, TXNRD3, UBXN2B, USP17L1, USP17L10, USP17L11, USP17L12, USP17L13, USP17L15,
USP17L17, USP17L18, USP17L19, USP17L20, USP17L21, USP17L22, USP17L23, USP17L24, USP17L3, USP17L4, USP17L5, USP17L7, USP17L8, WNT3

Genes annotated directly: is active in, IBA | located in, IEA (33):
- ARV1 (ARV1 fatty acid homeostasis modulator)
- CDKAL1 (CDKAL1 threonylcarbamoyladenosine tRNA methylthiotransferase)
- CERS4 (ceramide synthase 4)
- CERS5 (ceramide synthase 5)
- CERS6 (ceramide synthase 6)
- CNPY2 (canopy FGF signaling regulator 2)
- EDEM3 (ER degradation enhancing alpha-mannosidase like protein 3)
- FA2H (fatty acid 2-hydroxylase)
- G6PC1 (glucose-6-phosphatase catalytic subunit 1)
- G6PC2 (glucose-6-phosphatase catalytic subunit 2)
- HSD17B12 (hydroxysteroid 17-beta dehydrogenase 12)
- KDELR1
- KDELR2
- MGAT4D (MGAT4 family member D)
- NECAB3 (N-terminal EF-hand calcium binding protein 3)
- P3H3 (prolyl 3-hydroxylase 3)
- PDILT (protein disulfide isomerase like, testis expressed)
- PLA2G4A (phospholipase A2 group IVA)
- PNPLA7 (patatin like domain 7, lysophospholipase)
- RIC3 (RIC3 acetylcholine receptor chaperone)
- RNF128 (ring finger protein 128)
- SERP2
- SEZ6 (seizure related 6 homolog)
- SEZ6L (seizure related 6 homolog like)
- SEZ6L2 (seizure related 6 homolog like 2)
- SHISA2 (shisa family member 2)
- SHISA5 (shisa family member 5)
- STARD4 (StAR related lipid transfer domain containing 4)
- TMEM247 (transmembrane protein 247)
- TMEM259 (transmembrane protein 259)
- TMF1 (TATA element modulatory factor 1)
- TXNDC12 (thioredoxin domain containing 12)
- UBE2J2 (ubiquitin conjugating enzyme E2 J2)

Genes annotated directly: located in, ISS; IEA (68):
- TENM2 (teneurin transmembrane protein 2)
- CPQ (carboxypeptidase Q)
- TRIM59 (tripartite motif containing 59)
- DNAJC1 (DnaJ heat shock protein family (Hsp40) member C1)
- LYNX1 (Ly6/neurotoxin 1)
- SPHK2 (sphingosine kinase 2)
- IGLL1 (immunoglobulin lambda like polypeptide 1)
- CIDEC (cell death inducing DFFA like effector c)
- GABARAPL1 (GABA type A receptor associated protein like 1)
- DLG4 (discs large MAGUK scaffold protein 4)
- HSD17B13 (hydroxysteroid 17-beta dehydrogenase 13)
- OLFM1 (olfactomedin 1)
- RAET1L (retinoic acid early transcript 1L)
- KCNA1 (potassium voltage-gated channel subfamily A member 1)
- PEF1 (penta-EF-hand domain containing 1)
- AGPAT4 (1-acylglycerol-3-phosphate O-acyltransferase 4)
- ZP2 (zona pellucida glycoprotein 2)
- PKD2L1 (polycystin 2 like 1, transient receptor potential cation channel)
- MYOC (myocilin)
- LRAT (lecithin retinol acyltransferase)
- GASK1A (golgi associated kinase 1A)
- PKD1 (polycystin 1, transient receptor potential channel interacting)
- CHP1 (calcineurin like EF-hand protein 1)
- P2RX6 (purinergic receptor P2X 6)
- PLAAT3 (phospholipase A and acyltransferase 3)
- MLEC (malectin)
- SLC35D3 (solute carrier family 35 member D3)
- THBS4 (thrombospondin 4)
- SELENOT (selenoprotein T)
- CNBP (CCHC-type zinc finger nucleic acid binding protein)
- CTTN (cortactin)
- TLR7 (toll like receptor 7)
- RPL34 (ribosomal protein L34)
- THBS1 (thrombospondin 1)
- FAM20A (FAM20A golgi associated secretory pathway pseudokinase)
- TRAPPC4 (trafficking protein particle complex subunit 4)
- CYB561D2 (cytochrome b561 family member D2)
- VPREB1 (V-set pre-B cell surrogate light chain 1)
- LRTOMT (leucine rich transmembrane and O-methyltransferase domain containing)
- HYAL3 (hyaluronidase 3)
- GJA1 (gap junction protein alpha 1)
- UFM1 (ubiquitin fold modifier 1)
- TSPO2 (translocator protein 2)
- CLIC1 (CLIC family member 1)
- PIP4K2C (phosphatidylinositol-5-phosphate 4-kinase type 2 gamma)
- HSD17B11 (hydroxysteroid 17-beta dehydrogenase 11)
- CHRNA3 (cholinergic receptor nicotinic alpha 3 subunit)
- CPEB4 (cytoplasmic polyadenylation element binding protein 4)
- NLRP3 (NLR family pyrin domain containing 3)
- PKHD1 (PKHD1 ciliary IPT domain containing fibrocystin/polyductin)
- FMN2 (formin 2)
- HAP1 (huntingtin associated protein 1)
- FKBP7 (FKBP prolyl isomerase 7)
- ADIPOQ (adiponectin, C1Q and collagen domain containing)
- VCPIP1 (valosin containing protein interacting protein 1)
- SCP2 (sterol carrier protein 2)
- GBA1 (glucosylceramidase beta 1)
- FTCD (formimidoyltransferase cyclodeaminase)
- UBQLN4 (ubiquilin 4)
- MBOAT4 (membrane bound ghrelin O-acyltransferase MBOAT4)
- PRSS56 (serine protease 56)
- NRROS (negative regulator of reactive oxygen species)
- GHDC (GH3 domain containing)
- WDFY4 (WDFY family member 4)
- PRNP (prion protein (Kanno blood group))
- PRAP1 (proline rich acidic protein 1)
- CHI3L1 (chitinase 3 like 1)
- FNDC4 (fibronectin type III domain containing 4)

Genes annotated directly: located in, ISS (13):
- ATP1A1 (ATPase Na+/K+ transporting subunit alpha 1)
- FNDC5 (fibronectin type III domain containing 5)
- KCNK2 (potassium two pore domain channel subfamily K member 2)
- MEST (mesoderm specific transcript)
- MGST1 (microsomal glutathione S-transferase 1)
- PDE2A (phosphodiesterase 2A)
- PDE3B (phosphodiesterase 3B)
- PLAAT1 (phospholipase A and acyltransferase 1)
- PLN (phospholamban)
- TENM1 (teneurin transmembrane protein 1)
- TMEM38B (transmembrane protein 38B)
- TRDN (triadin)
- UPK1A (uroplakin 1A)

Genes annotated directly: is active in, IEA (10):
- SELENON (selenoprotein N)
- HSD17B8 (hydroxysteroid 17-beta dehydrogenase 8)
- UMOD (uromodulin)
- SPG11 (SPG11 vesicle trafficking associated, spatacsin)
- ATP1A2 (ATPase Na+/K+ transporting subunit alpha 2)
- HSD17B6 (hydroxysteroid 17-beta dehydrogenase 6)
- DBNDD2 (dysbindin domain containing 2)
- GUSB (glucuronidase beta)
- HSD11B1 (hydroxysteroid 11-beta dehydrogenase 1)
- VPS13A (vacuolar protein sorting 13 homolog A)

Genes annotated directly: is active in, IBA | located in, IDA (15):
- CES1 (carboxylesterase 1)
- RCN1 (reticulocalbin 1)
- RAB1B (RAB1B, member RAS oncogene family)
- GOLT1B (golgi transport 1B)
- MGST2 (microsomal glutathione S-transferase 2)
- PTPN1 (protein tyrosine phosphatase non-receptor type 1)
- SURF4 (surfeit 4)
- TMEM214 (transmembrane protein 214)
- EBPL (EBP like)
- ERN2
- FATE1 (fetal and adult testis expressed 1)
- GIMAP1 (GTPase, IMAP family member 1)
- UBXN4 (UBX domain protein 4)
- SPTLC1 (serine palmitoyltransferase long chain base subunit 1)
- TLCD3B (TLC domain containing 3B)

Genes annotated directly: located in, IDA; IEA (16):
TMTC2, ERLIN2, SSR4, ADAMTS9, DNASE1L1, TCL1A, PHTF2, LRPAP1, WLS, FDFT1, ERLIN1, P4HA2, HACE1, FGFR3, RPN1, CCDC47

Genes annotated directly: is active in, IBA | located in, IDA; IEA (9):
AGR3, ANKLE2, G6PC3, KDELR3, NSDHL, PDIA4, PEMT, RNF5, TMEM98

Genes annotated directly: is active in, IBA | located in, ISS; IEA (9):
TMEM64, ZFAND2B, UGT8, FKBP9, GIMAP8, UBXN2A, CERS3, DNAJC3, HHATL

Genes annotated directly: located in, IDA; ISS; IEA (5):
- ARB2A (ARB2 cotranscriptional regulator A)
- ARL6IP1 (ARL6 interacting reticulophagy regulator 1)
- HM13 (histocompatibility minor 13)
- RPL21 (ribosomal protein L21)
- RPN2 (ribophorin II)

Shown not to apply (6):
- TMEM192 (transmembrane protein 192): located in, IDA PMID:20370317
- CRHBP (corticotropin releasing hormone binding protein): located in, IDA PMID:21624661
- ASAH1 (N-acylsphingosine amidohydrolase 1): located in, IDA PMID:12764132
- ABCB9 (ATP binding cassette subfamily B member 9)
- L1RE1: located in, IDA PMID:17562864
- DNM1L : located in, IDA PMID:11514614

Complexes and other annotated entities (5):
- ERAP1-ERAP2 endoplasmic reticulum aminopeptidase complex: located in, IDA PMID:15908954
- DOP1A-MON2, golgi-endosome traffic complex: located in, NAS PMID:31324769
- COPII vesicle coat complex: located in, NAS PMID:36594468
- SET complex: located in, NAS PMID:16818237
- BAT3 complex: located in, IDA PMID:21636303
